nephrolithiasis
Homo sapiens, Harmonizome dataset GAD Gene-Disease Associations

Formation of stones in the KIDNEY. (Experimental Factor Ontology, EFO_0004253)

Set type: disease
Association: gene-disease associations curated from genetic association studies
Measurement: genetic association by data aggregation from genome-wide association and other genetic association studies

Genes (9):
DGKH, FN1, HSPG2, IL1B, IL1RN, RGS14, SLC2A9, SPP1, VDR
